Disease: intermediate uveitis
Species: Homo sapiens
Database: Rat Genome Database disease ontology annotations
Description: Inflammation of the pars plana, ciliary body, and adjacent structures.
Identifier: DOID:12732
Synonyms: chronic cyclitis; peripheral uveoretinitis
Parent terms: is a uveitis
Evidence codes: IAGP association of genotype and phenotype; IEP expression pattern

Genes annotated directly (3):
- CCR2 (C-C motif chemokine receptor 2): susceptibility, IAGP PMID:17417600
- IL10 (interleukin 10): IEP PMID:21850175
- TNF (tumor necrosis factor): IAGP PMID:23378732
